mitochondrion localization
Rattus norvegicus, Gene Ontology annotations

Any process in which a mitochondrion or mitochondria are transported to, and/or maintained in, a specific location within the cell.

Identifier: GO:0051646
Synonyms: establishment and maintenance of mitochondria localization; establishment and maintenance of mitochondrion localization; localization of mitochondria; localization of mitochondrion; mitochondria localization; mitochondrial localization
Parent terms: is a organelle localization
Child terms with annotated genes: mitochondrion distribution (25); establishment of mitochondrion localization (42); maintenance of mitochondrion location (2)
Aspect: biological process
Evidence codes: IBA biological aspect of ancestor; IDA direct assay; IEA electronic annotation; ISO sequence orthology; ISS sequence or structural similarity

Genes annotated directly (4):
- Ehbp1l1 (EH domain binding protein 1-like 1): acts upstream of or within, ISO
- Mfn1 (mitofusin 1): involved in, ISS; IBA; ISO
- Mfn2 (mitofusin 2): involved in, IBA
- Prkn (parkin RBR E3 ubiquitin protein ligase): involved in, IDA (part of autophagy of mitochondrion) PMID:20457763

Genes annotated directly: involved in, ISO (4):
Brat1 Plec Tle6 Zbed3

Genes annotated directly: involved in, IEA; ISO (4):
Hdac6, Lrrk2, Mul1, Plin5

Shown not to apply (1):
- Stoml2 (stomatin like 2): involved in, ISO

Further genes annotated to more specific terms (55):
AABR07005775.1, Actr10, Agbl4, Agtpbp1, Armc1, Armc10, Armcx1, Armcx2, Armcx3, Armcx6, Atcay, Atp2a1, Bhlha15, Cluh, Dnm1l, Dynll1, Epcip, Fez1, Hap1, Hif1a, Hsbp1, Kat2a, Kif1b, Kif5a, Kif5b,
Kifbp, Kifc2, Map1b, Map6, Mapt, Mark1, Mgarp, Msto1, Mtm1, Myo19, Nectin2, Nefh, Nefl, Ogt, Opa1, Pkd1, Rhot1, Rhot2, Rnf135, Slc4a5, Spast, Sybu, Synj2bp, Trak1, Trak2,
Tspan4, Tspan9, Ubb, Uchl1, Wasf1
